# larval midgut cell programmed cell death (GO:0035096)

Organism: Drosophila melanogaster
Source: FlyEnrichr library GO Biological Process 2018
Set type: genes annotated to a Gene Ontology biological process

Genes (25):
- Atg1 (Autophagy-related 1)
- Atg101 (Autophagy-related 101)
- Atg12 (Autophagy-related 12)
- Atg13 (Autophagy-related 13)
- Atg16 (Autophagy-related 16)
- Atg17 (Autophagy-related 17)
- Atg18a (Autophagy-related 18a)
- Atg2 (Autophagy-related 2)
- Atg5 (Autophagy-related 5)
- Atg6 (Autophagy-related 6)
- Atg7 (Autophagy-related 7)
- Atg8a (Autophagy-related 8a)
- Atg9 (Autophagy-related 9)
- BRWD3 (BRWD3)
- hid (head involution defective)
- Mdh2 (Malate dehydrogenase 2)
- Pi3K59F (Phosphatidylinositol 3-kinase 59F)
- Ptp52F (Protein tyrosine phosphatase 52F)
- raptor (raptor)
- rpr (reaper)
- TER94 (Transitional endoplasmic reticulum 94)
- mTor (mechanistic Target of rapamycin)
- Uba1 (Ubiquitin activating enzyme 1)
- Ubi-p63E (Ubiquitin-63E)
- Vps15 (Vacuolar protein sorting 15)
